GO term: actin filament bundle distribution
Species: Danio rerio
Database: Gene Ontology annotations
Description: Any cellular process that establishes the spatial arrangement of actin filament bundles within the cell.
Identifier: GO:0070650
Parent terms: is a actin filament bundle organization
Child terms with annotated genes: actin filament bundle retrograde transport (1)
Aspect: biological process
Evidence codes: IMP mutant phenotype

Genes annotated directly (2):
- myh10 (myosin, heavy chain 10, non-muscle): acts upstream of or within, IMP PMID:25446029
- myh9b (myosin, heavy chain 9b, non-muscle): acts upstream of or within, IMP PMID:25446029

Further genes annotated to more specific terms (1):
- shtn1 (shootin 1)
